Organism: Homo sapiens
Source: ChIP-Atlas target genes
Method: ChIP-seq peaks within 1 kb of the transcription start site, averaged over public experiments; at most 1,000 genes are listed

Genes ranked by mean peak score (46):
- SPATC1L (spermatogenesis and centriole associated 1 like)
- MTRNR2L2 (MT-RNR2 like 2 (pseudogene))
- RGPD2 (RANBP2 like and GRIP domain containing 2)
- RGPD1 (RANBP2 like and GRIP domain containing 1)
- MTRNR2L8 (MT-RNR2 like 8 (pseudogene))
- SLC39A10 (solute carrier family 39 member 10)
- DDX17 (DEAD-box helicase 17)
- SP2 (Sp2 transcription factor)
- TMSB4Y (thymosin beta 4 Y-linked)
- GPR137 (G protein-coupled receptor 137)
- HNRNPA2B1 (heterogeneous nuclear ribonucleoprotein A2/B1)
- CBX3 (chromobox 3)
- BAD (BCL2 associated agonist of cell death)
- MAF1 (MAF1 negative regulator of RNA polymerase III)
- FLAD1 (flavin adenine dinucleotide synthetase 1)
- STRBP (spermatid perinuclear RNA binding protein)
- GABARAP (GABA type A receptor-associated protein)
- HIBADH (3-hydroxyisobutyrate dehydrogenase)
- ZNF595 (zinc finger protein 595)
- PKNOX1 (PBX/knotted 1 homeobox 1)
- PF4 (platelet factor 4)
- WDTC1 (WD and tetratricopeptide repeats 1)
- SESN1 (sestrin 1)
- MTRNR2L9 (MT-RNR2 like 9 (pseudogene))
- MRTFA (myocardin related transcription factor A)
- ANKHD1-EIF4EBP3 (ANKHD1-EIF4EBP3 readthrough)
- ANKHD1 (ankyrin repeat and KH domain containing 1)
- NLK (nemo like kinase)
- EPC2 (enhancer of polycomb 2)
- RFX1 (regulatory factor X1)
- FBH1 (F-box DNA helicase 1)
- ANKRD16 (ankyrin repeat domain 16)
- SEPTIN7 (septin 7)
- ALDH18A1 (aldehyde dehydrogenase 18 family member A1)
- NUDT3 (nudix hydrolase 3)
- LRCH4 (leucine rich repeats and calponin homology domain containing 4)
- FBXO24 (F-box protein 24)
- EVI5L (ecotropic viral integration site 5 like)
- BAIAP2 (BAR/IMD domain containing adaptor protein 2)
- SLC25A25 (solute carrier family 25 member 25)
- NAIF1 (nuclear apoptosis inducing factor 1)
- NUMB (NUMB endocytic adaptor protein)
- FRMD5 (FERM domain containing 5)
- KAT6B (lysine acetyltransferase 6B)
- ZNF141 (zinc finger protein 141)
- RAB5B (RAB5B, member RAS oncogene family)

Factor: MED31 (mediator complex subunit 31)
